# isocitrate lyase activity

Organism: Candida albicans SC5314
Source: Gene Ontology annotations
Aspect: molecular function
Evidence codes: IBA biological aspect of ancestor; IDA direct assay; ISS sequence or structural similarity

Catalysis of the reaction: isocitrate = glyoxylate + succinate.

Genes annotated directly (1):
- ICL1 (isocitrate lyase 1): enables, IDA PMID:39590365; ISS PMID:11452311; ISS PMID:12794933; IBA

Identifier: GO:0004451
Parent terms: is a oxo-acid-lyase activity
